Set: PMC9585083-41467 2022 33739 MOESM4 ESM.xlsx-down-Unnamed 0
Species: Homo sapiens
Database: Enrichr library Rummagene signatures
Study: PMC9585083
Set type: gene sets mined from supplementary tables of open-access papers
Resource: https://rummagene.com/

Labelled down (38):
SLC12A3, AICDA, DBNDD1, PTGIR, DEF8, HLA-DMB, HLA-DQB1, BNIP5, PECAM1, LBH, HLA-DRB1, CAV1, NIBAN3, NEK6, KANK2, HLA-DQA1, CD24, AHNAK, ITGAM, SNX30, HLA-DRB3, FGF2, GNAZ, CCL22, TCL1A,
AFF2, HLA-DMA, CXCR3, MTSS1, CAPG, PIGR, BBC3, MGAT3, HLA-DRB5, HLA-DQA2, HLA-DRB4, HLA-DQB2, CCR4
